skeletal muscle hypertrophy
Bos taurus, Gene Ontology annotations

The enlargement or overgrowth of all or part of an organ due to an increase in size (not length) of individual muscle fibers without cell division. In the case of skeletal muscle cells this happens due to the additional synthesis of sarcomeric proteins and assembly of myofibrils.

Identifier: GO:0014734
Parent terms: is a striated muscle hypertrophy; is a skeletal muscle adaptation
Aspect: biological process
Evidence codes: ISS sequence or structural similarity

Genes annotated directly (1):
- MYOC (myocilin): involved in, ISS
